# colorectal carcinoma

Organism: Xenopus tropicalis
Source: Alliance of Genome Resources disease annotations
Evidence codes: IEA electronic annotation

A colorectal cancer that arises from the colon or rectum and invades through the muscularis mucosa into the submucosa.

Associated genes (60):
- actr2 (ARP2 actin-related protein 2 homolog): marker via orthology, IEA based on ACTR2 (Hsa)
- actr3 (ARP3 actin-related protein 3 homolog): marker via orthology, IEA based on ACTR3 (Hsa)
- akap12 (A-kinase anchoring protein 12): implicated via orthology, IEA based on AKAP12 (Hsa)
- antxr1 (ANTXR cell adhesion molecule 1): implicated via orthology, IEA based on ANTXR1 (Hsa)
- axin2 (axin 2): marker via orthology, IEA based on AXIN2 (Hsa)
- birc2 (baculoviral IAP repeat containing 2): implicated via orthology, IEA based on BIRC3 (Hsa)
- bmi1 (BMI1 proto-oncogene, polycomb ring finger): implicated via orthology, IEA based on BMI1 (Hsa)
- brca1 (breast cancer 1): marker via orthology, IEA based on BRCA1 (Hsa)
- brca2 (BRCA2, DNA repair associated): marker via orthology, IEA based on BRCA2 (Hsa)
- brd7 (bromodomain containing 7): marker via orthology, IEA based on BRD7 (Hsa)
- ca12 (carbonic anhydrase XII): marker via orthology, IEA based on CA12 (Hsa)
- ca2 (carbonic anhydrase 2): marker via orthology, IEA based on CA2 (Hsa)
- calu (calumenin): marker via orthology, IEA based on CALU (Hsa)
- cat (catalase, gene 1): marker via orthology, IEA based on Cat (Rno)
- cat.2 (catalase, gene 2): marker via orthology, IEA based on Cat (Rno)
- cat.3 (catalase, gene 3): marker via orthology, IEA based on Cat (Rno)
- cbx7 (chromobox 7): marker via orthology, IEA based on CBX7 (Hsa)
- cd59 (CD59 molecule (CD59 blood group)): implicated via orthology, IEA based on CD59 (Hsa), Cd59b (Rno)
- cdc14a (cell division cycle 14A): implicated via orthology, IEA based on CDC14 (Sce)
- cdc14b (cell division cycle 14B): implicated via orthology, IEA based on CDC14 (Sce)
- csf1r (colony stimulating factor 1 receptor): marker via orthology, IEA based on CSF1R (Hsa)
- cxcr4 (C-X-C motif chemokine receptor 4): marker via orthology, IEA based on CXCR4 (Hsa)
- efnb2 (ephrin B2): implicated via orthology, IEA based on EFNB2 (Hsa)
- ercc6 (excision repair cross-complementation group 6): implicated via orthology, IEA based on ERCC6 (Hsa)
- ezh2 (enhancer of zeste 2 polycomb repressive complex 2 subunit): marker via orthology, IEA based on EZH2 (Hsa)
- fubp1 (far upstream element binding protein 1): marker via orthology, IEA based on FUBP1 (Hsa)
- gpx2 (glutathione peroxidase 2): marker via orthology, IEA based on GPX2 (Hsa)
- gpx3 (glutathione peroxidase 3): marker via orthology, IEA based on GPX3 (Hsa)
- gstm1 (glutathione S-transferase mu 1): implicated via orthology, IEA based on GSTM1 (Hsa)
- gstt1 (glutathione S-transferase theta 1): implicated via orthology, IEA based on GSTT1 (Hsa)
- hnrnpm (heterogeneous nuclear ribonucleoprotein M): marker via orthology, IEA based on HNRNPM (Hsa)
- il6 (interleukin 6): marker via orthology, IEA based on Il6 (Rno)
- itgb3 (integrin subunit beta 3): marker via orthology, IEA based on ITGB3 (Hsa)
- jak2 (Janus kinase 2 (a protein tyrosine kinase)): marker via orthology, IEA based on Jak2 (Rno)
- mapk14 (mitogen-activated protein kinase 14): implicated via orthology, IEA based on MAPK14 (Hsa)
- mbd4 (methyl-CpG binding domain 4, DNA glycosylase): implicated via orthology, IEA based on MBD4 (Hsa)
- msh3 (mutS homolog 3): implicated via orthology, IEA based on MSH3 (Hsa)
- msh6 (mutS homolog 6): implicated via orthology, IEA based on MSH6 (Hsa), MSH6 (Sce)
- myd88 (myeloid differentiation primary response 88): implicated via orthology, IEA based on MYD88 (Hsa)
- ncoa2 (nuclear receptor coactivator 2): implicated via orthology, IEA based on NCOA2 (Hsa) | marker via orthology, IEA based on NCOA2 (Hsa)
- nf1 (neurofibromin 1): marker via orthology, IEA based on NF1 (Hsa)
- phf6 (PHD finger protein 6): marker via orthology, IEA based on PHF6 (Hsa)
- pik3ca (phosphatidylinositol-4,5-bisphosphate 3-kinase catalytic subunit alpha): implicated via orthology, IEA based on PIK3CA (Hsa)
- ptprb (protein tyrosine phosphatase, receptor type B): implicated via orthology, IEA based on PTPRB (Hsa)
- rac1 (Rac family small GTPase 1): marker via orthology, IEA based on RAC1 (Hsa)
- rad21 (RAD21 cohesin complex component): marker via orthology, IEA based on RAD21 (Hsa)
- selenop1 (selenoprotein P1): marker via orthology, IEA based on SELENOP (Hsa)
- selenos (selenoprotein S): marker via orthology, IEA based on SELENOS (Hsa)
- sephs3 (selenophosphate synthetase 3): marker via orthology, IEA based on SEPHS2 (Hsa)
- sh2b3 (SH2B adaptor protein 3): marker via orthology, IEA based on SH2B3 (Hsa)
- smad4 (SMAD family member 4): marker via orthology, IEA based on SMAD4 (Hsa)
- smarcc1 (SWI/SNF related BAF chromatin remodeling complex subunit C1): marker via orthology, IEA based on SMARCC1 (Hsa)
- src (SRC proto-oncogene, non-receptor tyrosine kinase): marker via orthology, IEA based on SRC (Hsa)
- stat3 (signal transducer and activator of transcription 3 gene 1): marker via orthology, IEA based on Stat3 (Rno)
- stat3.2 (signal transducer and activator of transcription 3, gene 2): marker via orthology, IEA based on Stat3 (Rno)
- strap (serine/threonine kinase receptor associated protein): implicated via orthology, IEA based on STRAP (Hsa)
- tp53 (tumor protein p53): implicated via orthology, IEA based on TP53 (Hsa)
- txnrd3 (thioredoxin reductase 3): marker via orthology, IEA based on TXNRD3 (Hsa)
- xpo1 (exportin 1): marker via orthology, IEA based on XPO1 (Hsa)
- xrcc1 (X-ray repair complementing defective repair in Chinese hamster cells 1): implicated via orthology, IEA based on XRCC1 (Hsa)

Further genes annotated to more specific terms (92):
abhd5, anxa7, apc, arpc2, bax, bcl2, bcl2l1, bcl2l2, birc7, borcs5, braf, brd8, ccdc17, ccdc17l, cd44, chd4, ctnnb1, cyp24a1, cyp4f2, cyp4f22, daxx, eef2, eef2.2, emx2, erbb3,
fam151a, fech, fgfr2, flt3, fos, fosl1, fosl2, foxa1, gata1, gata6, gjb3, gpx4, gsk3b, gstk1, gsto2, hmgb1, hpca, ier2, il16, jun, junb, kcnh1, kdm6a, kdr, kmt2b,
LOC100490385, LOC101730710, lox, map2k7, mapk1, mapk8, mgmt, mmp2, mmp9.2, nos2, pcsk4, pcsk5, pfas, pik3r3, rab24, raf1, rgs5, rictor, rnaset2, rsph1, runx1, slc67a1, slc7a5, smarcb1, smc2,
socs1, srsf4, srsf5, srsf6, stat1, stat4, stat5b, stat6, stra6, tet2, tgfb1, tp73, tpst1, tyms, ubr5, utp23, yme1l1

Identifier: DOID:0080199
Synonyms: colorectal carcinomas
Parent terms: is a carcinoma; is a colorectal cancer
Child terms with annotated genes: colorectal adenocarcinoma (108)
